Sudden Cardiac Death
Rattus norvegicus, Rat Genome Database disease ontology annotations

Unexpected rapid natural death due to cardiovascular collapse within one hour of initial symptoms. It is usually caused by the worsening of existing heart diseases. The sudden onset of symptoms, such as CHEST PAIN and CARDIAC ARRHYTHMIAS, particularly VENTRICULAR TACHYCARDIA, can lead to the loss of consciousness and cardiac arrest followed by biological death. (from Braunwald's Heart Disease: A Textbook of Cardiovascular Medicine, 7th ed., 2005)

Identifier: DOID:9007925
Synonyms: sudden cardiac arrest; sudden cardiac arrests
Parent terms: is a cardiac arrest; is a Sudden Death
Child terms with annotated genes: Sudden Cardiac Failure, Infantile (1); Alcohol-Induced Sudden Cardiac Failure (1)
Evidence codes: ISO sequence orthology

Genes annotated directly (34):
- Myom2 (myomesin 2): ISO from ClinVar PMID:25741868
- Gja1 (gap junction protein, alpha 1): treatment, ISO PMID:22093512
- Ank2 (ankyrin 2): ISO PMID:12571597; ISO from ClinVar PMID:28492532
- Lmna (lamin A/C): ISO from CTD PMID:15996213
- Tnnt2 (troponin T2, cardiac type): ISO from CTD PMID:17556660; ISO from ClinVar PMID:23861362
- Ttn (titin): ISO from ClinVar PMID:25741868
- Apob (apolipoprotein B): ISO PMID:17045270
- Gpd1l (glycerol-3-phosphate dehydrogenase 1 like): ISO from ClinVar PMID:23861362
- Adra2b (adrenoceptor alpha 2B): ISO PMID:12535806
- Kcnh2 (potassium voltage-gated channel subfamily H member 2): ISO from ClinVar PMID:10973849
- Cacna1c (calcium voltage-gated channel subunit alpha1 C): ISO from ClinVar PMID:25741868
- Jup (junction plakoglobin): ISO from ClinVar PMID:25741868
- Sp4 (Sp4 transcription factor): ISO PMID:11007485
- Trpm4 (transient receptor potential cation channel, subfamily M, member 4): ISO from ClinVar PMID:28492532
- Mybpc3 (myosin binding protein C3): ISO from CTD PMID:20435227; ISO from ClinVar PMID:22958901
- Myh6 (myosin heavy chain 6): ISO from ClinVar PMID:25741868
- Cacnb2 (calcium voltage-gated channel auxiliary subunit beta 2): ISO from ClinVar PMID:25741868
- Scn5a (sodium voltage-gated channel alpha subunit 5): ISO from ClinVar PMID:14985827
- Scn10a (sodium voltage-gated channel alpha subunit 10): ISO from ClinVar PMID:25053638
- Tnni3 (troponin I3, cardiac type): ISO from ClinVar PMID:21839045
- Pkp2 (plakophilin 2): ISO from ClinVar PMID:25741868
- Il6 (interleukin 6): susceptibility, ISO PMID:23906927
- Myl2 (myosin light chain 2): ISO from ClinVar PMID:25741868
- Myh7 (myosin heavy chain 7): ISO from ClinVar PMID:12707239
- Rbm20 (RNA binding motif protein 20): ISO from ClinVar PMID:25741868
- Hcn4 (hyperpolarization activated cyclic nucleotide-gated potassium channel 4): ISO from ClinVar PMID:28492532
- Acsl3 (acyl-CoA synthetase long-chain family member 3): disease progression, ISO PMID:22661490
- Ryr2 (ryanodine receptor 2): ISO from ClinVar PMID:25741868; ISO from CTD PMID:31913406
- Itgb3 (integrin subunit beta 3): ISO PMID:20846430
- Dsp (desmoplakin): ISO from CTD PMID:20435227; ISO from ClinVar PMID:20716751
- Tmem43 (transmembrane protein 43): ISO from CTD PMID:20435227
- Kng1 (kininogen 1): susceptibility, ISO PMID:19716087
- Kng2 (kininogen 2): susceptibility, ISO PMID:19716087
- Slc25a4 (solute carrier family 25 member 4): ISO from ClinVar PMID:25741868

Further genes annotated to more specific terms (1):
- Ppa2 (inorganic pyrophosphatase 2)
